Organism: Homo sapiens
Source: ChEA3, ARCHS4 co-expression library
Content: the 300 genes whose expression follows the factor's most closely across public RNA-seq samples

Co-expressed genes (300):
SCRT2, LRCH3, CDY19P, NEFL, PAK3, MYLK3, MCF2L2, CFAP69, NDST3, KCNB1, LRRC49, RPL12, BAZ2B, KIF21A, RPL29, ELAVL4, FGF13, CATSPERG, MSANTD3-TMEFF1, U2AF2, SLC7A14, IRAK1BP1, WDR1, LASP1NB, SLC22A11,
NEFM, KCNV1, CSRNP3, FAM90A8, SPATA6L, NCAM1, SZRD1, GADL1, XKR4, ASB3, PHOX2B, FAM228B, ZNF793, PCDHA4, ORC4, CCDC122, ZNF713, RIMS2, INTU, ISY1-RAB43, ISL1, TBC1D8B, SGSM1, SCG3, RUFY3,
TRMT9B, RGPD5, ERVW-1, MSN, SPTLC3, CCDC30, CLASP2, CYP46A1, DACH1, RAB35, NOVA1, MAGI2, UNC80, PPP2R2B, SCN3A, HTN1, BEX1, LSAMP, GPR137C, AKR1B15, HNRNPL, PPP1R9A, LRRN3, ZNF804A, CTNNA2,
ZNF382, RAB3C, MOGS, SORBS2, NXNL2, FAM221A, TULP4, RPL10A, STMN2, RNFT2, ZFP14, KIF6, NBEA, ZBTB8B, LASP1, SVOP, NACC1, PPP5D1P, APH1A, TKT, HNRNPUL1, ADCY2, EFCAB6, FBXO15, POU6F2,
FRK, TIGD1, PRKCSH, TACC2, WTIP, HDGF, CFAP221, EYS, LHFPL5, ABCA9, MAP2, RPS10, ACOT11, NRXN3, LRRC59, NREP, PPP6R1, OLA1P3, RPAP2, EPPIN, RBM28, EEF1D, GSG1, NELFB, ELAVL2,
PCDH9, TRIM28, GFOD2, ABCA5, MYH9, FAXC, ZNF37A, RPL8, GTF2IRD2, RAB5C, CDH8, TPH2, EIF5A, HTRA4, KIDINS220, AKAP6, TRAF7, IGFL4, GANAB, RPS17, RTN1, FSIP2, CAPS2, RPL18, TMEM212,
CPE, GSTO2, BTF3, SART1, KCTD8, PTGES3L, ZDHHC15, CCDC169, FRRS1L, RPL27, ANK2, INA, SRD5A1, ZNF471, RPL31P54, MTA2, FOXL2NB, ANKRD36, TMC2, KIAA1328, AKAP9, ERVFRD-1, HDAC1, TMEM182, TMEM213,
ASPA, CXXC4, SDF4, ZNF598, KPNA5, FLII, ZSCAN30, CPEB3, GRIA4, PFN1, TEX9, MIPOL1, RPL7A, RPS6KL1, HNRNPAB, HS3ST5, DAZAP1, EFHC1, ADAMTSL3, DMD, ODF2L, RPS9, ADAM32, TCF23, ZC2HC1A,
TRIM2, KIAA0408, TUBA1A, RPL28, PES1, MAP3K13, GNAI2, TLN1, ACKR2, TMED9, ZBTB20, SSTR2, RAB1B, SEPTIN9, ZNF385D, CORIN, ANKRD46, GALR1, MAPK10, ICA1L, EIF4G1, SYN3, MBD5, INSL4, NPFFR1,
ARHGEF9, ZNF891, CLN5, SLC8A1, GNAO1, PRPF19, PDE4DIP, CSMD3, NEBL, TECRL, ACSL6, CDH18, WDPCP, ZNF667, ZDHHC5, KIR3DX1, ZNF483, ACBD7, UBA52, RP1L1, NTRK3, CEP126, EPB41L4A, DCAF15, IRAK1,
BEX4, GRAMD2A, PDE6A, GRIK2, PTPRD, DELEC1, OGFR, NOS1, TTC3, PIEZO1, ZNF519, PBX2, SLC1A6, ATP1A4, ABI2, ASTN2, CRX, ANK3, PLIN5, ZNF774, CSNK1G2, CSK, PNMA2, TRIM25, SGIP1,
CEP112, SHC4, KCNJ6, RPS2P5, TPD52L2, ATP10B, SHISA9, FAM47E, TACC3, TTC7B, FAM90A10, NOP9, FLNA, CCDC125, PCDHGA8, ERF, CNGB1, SMARCD2, TCTN1, P4HB, SCG5, CNTNAP5, FAM227A, UPF1, OPRD1

Transcription factor: ESRRG (estrogen related receptor gamma)
